Set: ESRRA
Species: Homo sapiens
Database: Harmonizome dataset JASPAR Predicted Human Transcription Factor Targets 2025
Description: estrogen-related receptor alpha. The protein encoded by this gene is a nuclear receptor that is closely related to the estrogen receptor. This protein acts as a site-specific transcription regulator and has been also shown to interact with estrogen and the transcripton factor TFIIB by direct protein-protein contact. The binding and regulatory activities of this protein have been demonstrated in the regulation of a variety of genes including lactoferrin, osteopontin, medium-chain acyl coenzyme A dehydrogenase (MCAD) and thyroid hormone receptor genes. A processed pseudogene of ESRRA is located on chromosome 13q12.1. Alternatively spliced transcript variants have been found for this gene. [provided by RefSeq, Sep 2013] (NCBI Entrez Gene Database, 2101)
Link: https://ncbi.nlm.nih.gov/gene/2101
Set type: transcription factor
Association: target gene-transcription factor associations predicted using known transcription factor binding site motifs
Measurement: association by computational motif search

Genes (2454):
H4C15, ODF1, CYCS, COQ8A, ALPP, GNRHR, GRK2, HNRNPCL4, POTEB3, PNKD, SLC23A1, CST4, H3C7, H2AC11, TRIM6-TRIM34, HIGD1C, LINC02762, GUCA1ANB-GUCA1A, AGXT, EVA1A, GDNF, ZNF98, SLC39A13-AS1, SLC38A1, VSIG2,
EPX, FTSJ3, DHX35, CD2AP, TASOR2, KRTAP12-2, DMAP1, DUOXA1, PPIP5K2, RPL34, KYNU, NOL6, TMEM177, CASP7, IL9R, IFNA2, ATOH8, TARP, GSTT2B, MRPS34, TAS2R40, IFNA5, STK16, TSSK2, GFAP,
ZSCAN10, RANBP17, PTBP1, WNT2, KTN1, MYZAP, DPYD, TAC4, FAM185A, IFNA21, TCF7L2, ALDH3A2, RNF43, LINC02268, CLCA1, OPN1MW3, SCN4A, SH3TC1, ITM2C, GIN1, CD1E, ADIPOQ, OLFM4, ADNP2, MYD88,
RASSF3, TSKU, TMEM129, IFNA17, RBL1, TRIM2, TRIM49D2, CD160, SPMIP9, CEACAM21, COPS3, RNF141, UNC45B, ATP5F1B, SWI5, MAGEB2, FAM240B, GDPD4, DDX3Y, GRAMD1A, SYCP2, SPPL2A, GLT6D1, RIMOC1, GSTA3,
PCGF5, GZMH, PHACTR3, SFTPA2, FXYD1, CORO7-PAM16, PPM1N, HPGDS, TMEM33, KRT13, LRRC25, FGFRL1, TINAG, SMLR1, APOL2, DPCD, AEBP2, SNRPB2, SCGB1C2, PROX2, PLOD3, WFDC12, PPARA, GOLGA6L24, GOLGA6L26,
STRIT1, OSBPL10, CACNG7, TMOD3, HSPB7, MGST2, NOP14, IQCK, TRIM75, GLB1L, GPR15LG, FICD, PCDHGA5, OR13A1, OR5M11, GAS2L1, IFT22, CFAP61, DEFB105A, SPSB4, TGFBI, CRIP2, RIMBP2, TBC1D3I, NPIPB6,
NUDT22, SULT1C4, SPANXN4, MFAP5, DSN1, SPINT4, TSPAN14, LORICRIN, TEX13A, IP6K2, MRPL37, ADM, HSD3B1, IL17F, CRIPTO3, LILRA1, TMEM260, PDCD1, OR10G2, BCL11B, ADGRF1, RAPGEF6, GYS1, RUVBL2, MAGEE2,
MOGAT2, RRAD, RASSF10, CSP2, PLCG1, SPANXA2, P2RX6, DYRK1A, PCDHB11, ERVK3-1, OR8B4, PTPRZ1, SCNN1D, PSG8, ALMS1, TMPRSS5, DLL1, PANX3, ZNF91, ST3GAL5, GALNT3, CNDP2, NBPF12, MIURF, SMYD5,
MREG, ERAP2, CRACR2A, ADGRD1, OR10K2, CD274, NUDT19, FBXL15, CDKL2, IFNE, CNRIP1, KCNC4, PDE4C, LGI1, ASS1, PNOC, OR8U3, MAGEB16, CDH26, MTSS2, SLC6A14, PRAMEF26, RTP1, CST2, EXOC6,
ARID5A, OR10H2, IL33R, IL18R1, GML, CBLL1, SPNS1, PRSS16, SHPRH, NAIP, UBE2E2, CMC4, SLC13A4, TECRL, ADO, DDX53, LNX1, SPDYE13, ASB17, ALPG, BUB1B, CST5, APLP2, REX1BD, HERC3,
ZACN, CD5L, KRTAP12-1, DSPP, GPHN, GIMAP8, MICAL2, LGALS3, KRTAP7-1, GCSAML, NLRP4, ARHGEF10, ZEB1, OR8J1, UQCRH, LRRC19, CLDN17, DIRAS1, CCM2L, NPY4R2, HOXC10, FCRL6, HID1, RBM23, SPDYE8,
CLEC4F, MAGEA9, COA1, PPP1R9A, GOT2, BMF, CAPN11, ZNF85, CNOT10, SSC4D, PINX1, SHISAL1, ACSL6, KCNK13, SLK, PLXNB3, NHLRC1, PRKG2, CDK5RAP2, ZNF174, ZSCAN32, KRT73, HACL2, CRHBP, NPEPL1,
UQCRB, CSF3, ATP5PB, RPL11, GABRB2, BLNK, MAGEB17, SGK3, VGF, VPREB3, BHLHE40, OR6S1, KRTAP19-8, TSR2, FUNDC1, HOXC6, NOXRED1, LIME1, LYRM7, HYLS1, SERPINA4, SERPINA5, ZBED1, DHRSX, IFNA14,
CEP164, SNAP25, KIAA1210, SOS1, ZNF878, MPL, TRAPPC8, SLC28A1, PNMA8A, OR51F1, BAG1, GRAP2, PLA2G4B, CEACAM5, SLC27A5, RNF186, TMEM81, ZDHHC13, TBC1D3G, DUT-AS1, CYP27B1, PLA2G2E, PFKFB2, FMNL1, SCGB1D4,
ADPGK, CCZ1B, TWNK, MINDY4, NUGGC, ATXN10, NPBWR2, PPP1R27, AOC2, UGT1A8, KLHDC7A, IGF2, ADAMDEC1, NEMP2, FAM186A, TRPT1, TEX47, NPIPA5, CUEDC2, ELP5, HSDL2, PLA2G2F, CFAP74, FATE1, SLC2A6,
SPATA31C1, METTL9, NECAB3, TBC1D28, ORMDL3, EPB41, POLRMT, MSH4, GDF5, TNPO2, CNOT6, MMP12, IFT27, TGM7, CA4, DAPK2, ZFYVE9, SERPINA2, RGMB, TEX13B, SLC6A6, GPIHBP1, PSME1, GATA6, FBF1,
SPINK13, OR4K2, KATNA1, SMR3B, STON1, HMGCR, MCMBP, DMBT1, CAV3, LMF2, CHAC2, UBE2J1, ERVFRD-1, RASD2, RNF111, DAW1, MICA, CLEC4D, STPG3, GDPGP1, PCDHGA2, NDUFAB1, GOLGA8R, GOLGA8O, CARD14,
SNCA, PHACTR1, NAP1L5, POU6F2, SLC2A12, OSBP2, MORC1, CTCF, LCP2, SORBS3, TANK, RNASE13, TMEM69, GPBP1L1, MYH10, XKR9, LACTB2, CSTF3, SEC14L2, BRIP1, ADCK2, SSH1, SLC7A9, RSPH4A, AMER3,
MED12L, AGBL3, OTX2, ZFP91, LPXN, HTR1F, DNMT3L, GPAM, TPPP2, FUT3, WDPCP, TAGLN2, GTF2E1, ATP1A3, FDX1, VAV3, MED31, TVP23B, PLSCR3, GOLGA6L1, OR11H6, SLC4A2, GUCY2C, RAPGEF4, ITGB1BP2,
TRIM38, KIDINS220, SGPP2, ATP6V0B, PFKM, HLA-DQB2, GKN1, ANO2, SLC35F4, RTP2, HIVEP2, TLX2, ARHGAP29, CPLX4, PRDM7, OR7G3, BROX, IDI2, METAP1, IFNA16, LAPTM5, ZNF536, SERPINA9, DEFA4, SHCBP1L,
PBOV1, GALC, IQGAP1, HABP2, ZMYM6, MAGI1, CYP4F22, PROC, TPSG1, KLHDC2, PDE8A, TEX261, TVP23A, TTLL10, GKN2, PSG11, FAM156B, SMIM7, HNRNPCL1, HNRNPCL3, TMPRSS11E, SLC51B, NDUFS4, KDM3A, IDH1,
KIAA1586, KIF20B, HSPA1B, RNF208, TDRD12, OR10W1, CHST4, OR4F15, OR2T11, OR4F29, OR4F21, OR4F16, ARTN, PDZRN4, KIF2B, SLC22A7, NR1H3, TRAK2, PGAP4, GP5, E2F1, GRIA4, SLC38A3, FBXO9, TOP2B,
OR2I1, OR2A5, BHMT, PVRIG, TGM4, TRAPPC11, RWDD4, SWAP70, BLVRA, SMCO1, IFNA7, IFNA4, IFNA10, SCYGR3, LAPTM4A, MED27, ABCC9, OR10J5, MTMR9, RD3L, SPICP3, TMEM247, SLC24A4, NAPG, AMER1,
FAM153A, G2E3, MC2R, SERPINC1, CEACAM6, SRP14, TNN, BCCIP, TMEM50B, SSR4, TNFAIP3, C3AR1, CLCA2, KRT14, PCDHGB5, DBX1, ZNF850, ATXN3, AASDH, HTN1, ABAT, C1QTNF1, ZMAT5, HSH2D, IFI6,
METTL14, REEP4, RNF138, VPREB1, CACNG5, AMIGO3, TEX50, MOAP1, LYSET, PDPK1, CEP250, RAB32, ESPNL, TACR2, MTHFR, CLEC1B, CCL22, HIF3A, PI16, CTAGE8, CTAGE9, CTAGE6, CABLES1, FCHSD1, FNDC7,
TTC36, WDR4, NDUFV3, UMOD, RAMP1, CACNA1G, LAMA4, VWA5B2, OIP5, TMEM94, ZNF24, GOLGA6L7, FOLR3, MYCN, MAML1, OR4Q3, ZNF354C, CCDC32, CEACAM19, ZNF331, TP53AIP1, ANKRD55, KRTAP11-1, GPC3, IRAK4,
GABPA, ENTPD7, ASMT, PCDHGA3, OR10H5, AKAP1, PRKRIP1, MPZL3, ZKSCAN7, ZNF841, ZNF432, LGALS9C, ACTL7A, PRAM1, MAG, KIR2DL4, PRAMEF2, ANGPTL8, RFT1, NOAZFP, TNS4, ZNF114, PLAC8, EIF4EBP3, CD53,
SCNN1B, SHBG, PLPPR2, LGMN, CDY1, CDY2A, NPS, GNRH1, CTDSP2, SDCBP2, MARK2, TMEM169, CCNT2, NAT8, NRSN2, ANKRD52, VPS72, CTU1, FAM47E-STBD1, UBAP2L, RBL2, MGA, PRRG4, OR52D1, PRKCE,
PGAP3, LY6G6F, RAB3IL1, ERLIN2, NFE2L3, MTAP, DAZL, OR52R1, FHL5, ADH7, ITGAV, SSBP3, HAUS5, PRB3, PRB4, CSRP1, TJP3, HBA1, HBA2, NEB, SLC7A13, FAM236C, MPC1L, GSTA1, ADM5,
OAZ3, SLC45A1, OR52K2, PTGDR, KRT78, FAM236B, KRTAP5-7, NUP54, AIFM2, SRP68, RAMACL, PRNP, SLC35B3, PHYHIP, MOBP, TAB2, OR2V1, VCF2, FCRL4, MMP25, RNF144B, ZNF892, CST1, JADE2, HLA-DOA,
PCNX4, CLEC18B, NOBOX, CXXC1, ANAPC11, PNISR, CTNNBL1, CTNNA2, TECPR1, FMO4, TEX11, RALGPS2, TGM3, SLC12A9, ST8SIA2, RASL10B, USH2A, LYPD2, WDR44, OR5D3, GALNTL6, KCNMB3, SBDS, CLIC5, UHRF1,
ARRDC5, UGT3A2, LY6S-AS1, DGAT2, OR2T5, IGHMBP2, MRPL21, UEVLD, MISFA, ENTHD1, LHX8, SERTM1, KIF1A, LGALS7B, FREM3, ZNF770, ANKRD31, KBTBD2, SLC6A11, OTOS, COX4I1, IRGM, INPP4A, IL38, PMF1-BGLAP,
GRIPAP1, PHLPP1, SFI1, SARDH, GTF2B, TMEM147, MRAP, RGS22, FMO3, ARL17B, TEKTIP1, TBX22, SPATC1, OGDHL, PPP1R26, SAFB, SYS1, STEAP2, MYSM1, TMSB10, ZNF852, TMPRSS2, GPR61, ATP5MC3, CRB2,
SPHK1, SEC14L4, MATN4, LGALS16, RAPSN, ZNF527, CLK4, CCNB1IP1, EMC4, ODAM, OR6M1, SOCS4, CDIP1, BFSP2, LCE6A, BOLA3, EME2, TMEM151B, ITLN2, LDLR, TMEM72, RPP25L, VASP, HADH, SLC9A4,
TGM6, BTN2A2, DDIAS, OPN3, FLRT1, STMN1, ZMAT4, LEUTX, MAOB, MED26, CDHR4, S1PR4, CAPN13, WFDC10A, HADHB, PRM3, KLK13, CEPT1, FARSA, KRT25, NOPCHAP1, RAB26, BDH1, LGALS14, ACSBG2,
LDHD, NUBP2, S100A7, SMARCD3, AP3M2, AMY1C, AMY1A, ACOT8, SKI, COMTD1, ALG5, RAG2, EEF2, ATP2B4, DEDD2, CTNS, SHPK, SPRR5, OR11H2, MAGEB1, OR2AG1, ECHDC2, NDRG4, CD300LF, MAGEB5,
TARBP2, SH2D3C, IGFBP2, SULT1A1, CEACAM16, NFYC, S100A5, MTUS1, ZNF784, ANXA6, KLK12, NUFIP2, NAMPT, SMIM38, ABCC10, NIBAN3, MTCH2, TMEM139, FBL, CT45A10, OTULIN-DT, GGNBP2, LGALS13, ZFAT, MYL11,
PRR30, CCL28, CENPI, SMU1, HOXC4, TAS2R13, CDC50B, SMPDL3A, EEF1B2, NDUFS1, MPP4, COLQ, SLCO1B3, STS, ANKUB1, MGAT4A, MRPS6, SLC5A3, IL37, SLC17A4, MROH7, UNC13D, PLXNA4, POLE2, TMEM215,
CATIP, FHOD1, CASP9, TEPSIN, NDUFAF8, DLEU7, SLC11A1, RHOG, UCP1, BSN, HTR3C, PTGDS, TFRC, PPP5C, OTOP2, USH1G, QNG1, CDCA2, SPMIP7, RPLP1, ITGB7, TMC1, TES, TARS1, RAP1A,
DNMT3B, RNF167, NPM2, OSBPL9, MAN1B1, RNF2, TGIF2, KCNJ14, IFNA13, CEND1, CHRNA6, MED16, IDH3B, ACOX1, TEN1, KRTAP2-2, SLC47A2, DRAXIN, DCAF11, USHBP1, ITGAL, RNASEH2A, MMP14, HOXB7, MRPS5,
ZNF280D, TSPAN13, COXFA4, CCR5, SLC9C1, LRPAP1, NCLN, IFT172, RACK1, LEFTY1, USP11, IL18RAP, IGSF11, TEX55, TELO2, CATSPER1, TNFSF15, STX4, F8, TRIOBP, MPZ, GLRX2, UBE2L3, KRTAP10-1, NSUN6,
ARL5B, GJB3, PUSL1, DNAJA3, RMDN2, KLC3, SULT1C3, HSD3B7, AMT, ASAP3, INTS10, ACYP1, RAD52, UBXN6, CLEC4M, OR2T27, MT1B, ZNF808, PPP3R1, IGDCC4, CCDC148, CFC1, DDX56, KRT1, GOLGA1,
RPLP2, MCTS2, SSU72L5, MAPK13, CXXC4, HDAC6, CSAG3, OR6C75, HSPG2, HADHA, UTP23, LOXL2, FAHD2B, CAPZA2, CD81, CTDSP1, EMC3, MFAP3L, HERC2, PRSS54, GINS3, CTAGE1, PHB2, EMG1, GPR179,
AMBRA1, DOK5, TTR, C4BPB, SLC35B4, CD200R1, IPCEF1, PRRG3, MRPL42, PREB, TBC1D3, TBC1D3B, TBC1D3L, SLC20A1, SUSD3, HSD17B1, SLC25A34, PRIMPOL, NACA, HS6ST2, ATP5MGL, SLC7A4, BCL2L10, OR2A4, MSH6,
RABEP1, LMBR1L, FAM110A, KCNJ18, FCRL3, ZNF583, PLEKHG1, PEDS1, SEC14L3, UBA7, SAMD11, POLR2E, RPS6KL1, BCAS1, HNRNPAB, SYNPO2, CSPG4, BLOC1S4, CELF2, HIGD2A, NOP16, TUBB, CTRC, CLDN5, PRAC2,
PRAC1, PHYHD1, FCN2, CSRP2, TM7SF2, KLK15, PNPLA6, MRPL40, GCGR, ANO8, CIB1, A2M, RNF123, SLX1A, SLX1B, RNFT1-DT, EMP1, DEFB110, TMCO6, ZNF17, HSD17B8, TRIM14, GOLGA6L6, DEFA6, SLC38A8,
SPSB3, UBL7, CYP2S1, GDF10, DKK1, OR10D3, RBP7, KDM4B, NDST1, TMEM278, TBPL2, ODF2L, ABCB9, NIBAN1, WDR77, RNASEH1, GLIPR1, GREM2, BTNL9, TRAPPC13, SHLD3, SGCG, RGS7BP, SLC25A11, TERB2,
LETMD1, CFAP221, NUP93, CPNE1, ANKS4B, DNAJC27, OR8D2, FLAD1, TUBB4B, TRO, DELE1, FRMPD3, WTAP, PSME3, COA3, HAO2, TSTD1, SH3BGRL, LCA5L, SPMIP11, CA1, TEKTL1, CPA2, PHF8, DEPP1,
LIN9, FYB2, WASF2, TXN2, GRIFIN, ZNF92, MYO7B, MAGEC1, LRFN3, APOL3, TACO1, SETD1A, URAD, NOP2, DAB2IP, CTXN2, CFAP68, DPM3, ST8SIA4, DLL3, NRP1, UGT2B28, TNFSF12, EOLA1, MYL12B,
HMG20A, ADAM32, CD47, GOLGA6L2, SND1, PYY, NAGS, CELA1, WWP1, GRK4, RNF149, BPIFC, CFHR4, SEC14L1, GABARAP, OR1K1, PIERCE1, AWAT2, HSD17B4, SPAG7, ZNF701, PIGS, KCTD2, CTSH, CGB8,
CGB3, AREG, NDUFA12, RNF168, TOMM5, C4B, C4A, CNOT8, PIGW, NDC1, PABPC1L, ZNF609, DEFA5, ZNF839, HACD1, PHGDH, GSDMC, PPP1R14D, DECR1, NLRP1, HENMT1, BTNL3, SREK1, LRRC24, PRAMEF10,
PRAMEF11, PRAMEF6, PRAMEF4, HRNR, DDX42, ACADM, NDUFA1, RNF113A, MUC13, KLF18, SLC25A19, PHF20L1, RFC4, FITM1, OR10S1, TRPV4, ST3GAL4, B3GNT2, ACY3, SNRNP35, FCER2, RSPH14, RFX1, SCCPDH, SPG21,
ZNF575, DNAH7, NYAP2, CATSPER2, RAB36, DNAJC17, ENDOU, PDE4DIP, PPIAP39, RLBP1, LRRK2, SLC10A2, SAXO4, ECM1, ZNF302, SCGB2B2, DAZ2, DAZ4, COL6A2, PRSS8, OR2J3, RAET1L, GRWD1, EVC2, ABHD14A,
MRPL35, LIPF, CALD1, RFC2, ATF7IP2, CFAP107, SENP8, OSCAR, NDUFA3, ATP6V1B1, CORIN, EHHADH, MTARC2, ANTXRL, NIM1K, RASSF8, GABRG1, STMN2, FXR2, DCTN2, PCDHA9, DOK7, ZMYM1, OR1N1, MOCS1,
LIX1L, GNAI2, PLK5, OR1N2, RNF20, TRIB3, CYP21A2, UGT2A2, OR1D5, FETUB, ZKSCAN1, SPX, FNIP1, CKMT2, NCBP2L, SDR39U1, RAB21, GATA1, MYO1G, TNFAIP8, BCL2L2, RHBDL2, NGLY1, BCOR, AGBL5,
SRGN, PQBP1, NPIPB7, NXPH1, S100A12, PCYT1A, SS18L2, OR51B2, GOLGA8K, PXYLP1, DUSP19, RSPH6A, EXOC7, GRHPR, MAST4, DNAJC9, SCNN1A, IFNA6, ITIH3, GAS2, MTMR6, LMTK3, TRPC4AP, SLC2A11, MS4A2,
NTMT2, ZNF735, DEPTOR, SLC18A1, SOCS5, HDHD5, ZNF43, DLC1, SERPINB9, UPK3A, ZNF431, OR2T34, UBE2T, SERPINA10, PRB2, SAP30BP, RECQL5, OR8K5, GAST, SNAP29, RPIA, EIF2AK3, UGT2B17, IL17REL, ZMYND12,
PPCS, CCDC68, ARHGAP6, CD4, ZNF14, NAPSA, RAB17, C1QTNF9B, CIPC, SMIM10, ST8SIA3, RPS10, TMEM74B, MS4A18, SMR3A, B4GALNT2, KRCC1, IDH3G, MUC17, WDR26, SDSL, STH, DNAJB12, EGFLAM, UGT1A10,
MPHOSPH9, CBY2, MISP3, MRPS11, MRPL46, PAFAH2, CPPED1, CAMK2B, NSDHL, OR6V1, TLR2, RNF223, SLC25A2, CEP83, UTP14C, FHL2, ADGRD2, HDGFL1, TERF2IP, STEAP3, CEP295NL, OGG1, OR51I1, LGALS12, PHF7,
LELP1, APOL4, PYGO2, UGT1A9, GPR119, DLST, EMP3, WDR6, CENPK, PPWD1, TP53, CYP8B1, PMPCB, HINT3, FCGR2A, CDC26, KRTAP20-4, IMMP1L, CXXC5, SNF8, KCNE2, APOC1, SMARCA2, PPP1R18, AKR1C2,
DCUN1D4, TP53BP1, KAT7, OR4K5, ASPRV1, DNAJC5, ERICH5, FAM181A, ZNF621, APIP, UCHL3, COMMD6, GPER1, ATP4B, CDKL3, TXNRD3, DCAF15, PRKACG, CIMAP1A, BAALC, KRABD1, MED25, BAG3, SEC31B, CLIC4,
LRRC74A, ANGEL1, OR6B1, MARCHF1, CAPZB, SLC22A15, PRDM4, KRTAP20-3, HMGCS2, KMO, KDM4C, PRMT2, IGLL1, CETN2, NIPSNAP2, COMMD9, MAGEA1, SNCAIP, SUSD6, ZNF572, CASP2, GTF2H2C, GOT1L1, CDC7, HBG1,
ABHD16B, RPS19BP1, RNASE7, LPCAT2, KIF26B, SLC7A6, ARL6IP1, SLC35G3, AMOT, POTEC, FGF13, IL6, ENDOV, KRT28, SETMAR, KCNE1, RNPC3, SPATA16, HOXD4, RBM3, NDUFB2, FUT5, ATG9B, EI24, CLCN6,
STK33, UXT, ELL2, SLC16A3, ZNF837, RPS5, UGT2A3, VNN1, ID3, RERG, LEMD3, MRPL41, USP33, PDCD5, LHFPL7, SETD4, SLC38A10, NEIL3, CREG2, WDSUB1, SYNGAP1, AP4S1, ZNF234, YIPF7, BSDC1,
PAGE3, OR5I1, MMP1, PSMB5, CCDC83, RELA, SYNDIG1L, CERS6, ABCC2, PRDX3, KISS1R, TNK1, RSAD2, SUPT7L, OR8B12, SPATA7, USP17L4, CD63, SPMIP6, PRDM6, UGT8, FIZ1, ZDHHC22, DDX60L, UQCC1,
KLHDC8A, DRC7, CXCL13, FBXW12, TOE1, DACH1, FAN1, ZC2HC1C, PTPN23, ACSS2, MINPP1, TRAPPC2, OFD1, IL17B, TMEM273, MANBAL, RPS15A, OR6P1, KIF5A, RNF34, POLR1A, ZNF473, FSCN3, MBD5, SFXN1,
MMAA, PSG7, EXOC3L2, LACTBL1, PARVG, PSG9, NME4, PNLIPRP2, NUDCD3, NPSR1, GFI1B, CEBPZOS, G3BP2, NPNT, IRAK1BP1, KLHL14, TXNL1, CHMP2A, OR2L13, TUBGCP4, GADL1, GALP, NOSTRIN, CISD1, ZNF256,
DHX30, CAMLG, AGXT2, CATSPERE, UGT1A4, NALF2, NLRP6, ASCC1, RAD51D, FNDC8, ADORA3, STK17A, NOC3L, OR2T8, TSC2, PATE3, PPARG, BORCS5, GRXCR2, PRSS36, GPC6, NANOGNB, ECSCR, ST3GAL6, MSMB,
BHMT2, ARRDC2, COPS6, BLCAP, OR52M1, KRTAP10-11, CLEC5A, SMCO4, TMEM123, VCL, TMBIM1, MCF2, KIFAP3, ANKRD40CL, CHST1, TENT5D, LYZ, DACT2, NOTUM, AGTPBP1, SLC45A4, PPP2R3C, LARGE2, MFN2, SCN2B,
PLAAT3, NXPE4, AVPI1, CHRNE, PCSK9, SLC30A3, TMEM9, TMEM174, SPCS1, MLC1, RRAS, INSL6, CLEC2L, SEC11A, AGBL1, LRRC10, KLC1, PMP22, PAPOLA, PTCHD4, PRAMEF33, UCN3, H2AC19, SLC17A5, KCNK5,
CS, ARHGAP22, SYT4, RPS27L, OR51V1, ASAH2, PLEKHG4, CD300LB, CRYBB1, SELL, CES3, AOC1, RCBTB2, TMC4, TRIM36, POM121, MYH6, ENPP4, CLDN12, KIF23, HSFX4, KRTAP21-3, UNC13C, LMNB2, SLC9A7,
BOC, COPA, DBF4, SLC25A40, APOF, NDUFA2, NR1I2, GPR78, TIMM10, PEF1, MSLN, MARCHF7, PFDN5, SCT, PSMB11, DDC, A4GNT, DLX3, MYH3, KCNE3, SELENOH, UGT2B15, MAST2, COG6, TMEM101,
MLH3, TENT2, IL1R2, VDAC2, CCDC172, PGAP6, MNX1, SPSB2, CRHR2, NFATC4, NR1H4, RPL17-C18orf32, EFHD1, F2RL2, WWC2, PDILT, OR51B4, PGRMC1, RNPEP, LAIR1, SLC22A6, DRG2, ZNF525, IL17RD, RAB40A,
CKAP4, DEFA1B, DEFA3, DEFA1, SMOC2, ANKRD45, MYOZ3, CELF5, ABCB11, LRP5, CDC42SE1, SPDYE3, RBBP6, CES5A, SCGB1D1, ASDURF, ARMH1, ZNF607, TMED8, CLUL1, NUP210, CRTC1, IFIH1, VASH2, CCR3,
GALR1, OR10P1, ATF6B, GATA4, AFF2, CYP2J2, OR10AD1, ATG13, FMO1, TMOD1, DDI2, ATG101, DNAJC7, BMPR1A, KRT77, HNF1A, TMEM14A, DNAJC8, KRT15, COG8, GOLGA8T, GOLGA8Q, GOLGA8N, GOLGA8H, GOLGA8J,
ARMC12, GOLGA8S, FBXL22, ATF5, IFRD1, NUDT15, NDUFS6, ADAMTSL3, ZNF567, TRIM48, LCE1F, CCDC185, CNPY1, NKG7, CYP4F11, RMI1, APP, TIRAP, FFAR3, EYA1, FSTL5, HBD, SAMD4A, MOB1A, BMP10,
INSL3, COL15A1, C1GALT1C1L, PATL2, B2M, LIPH, NLK, SENP1, IQCB1, COPRS, CLPS, CCDC47, FBXO43, B3GALT6, WWP2, CEP152, SDC4, MRPL36, FAM181B, BPIFA1, ERLN, LRRC14B, CFAP73, SEMA3E, KCNC2,
CLDN2, IL20RA, KLHDC9, AGTR1, GARIN6, SYT12, SLC2A9, PYURF, PIGY, MICOS10, FAM90A23, FAM90A7, FAM90A11, FAM90A22, TBCD, OSR2, CCL1, CHCHD1, TAS2R31, ZBTB43, CPAP, DPEP2, ZNF429, PMEL, PYDC1,
NDUFA7, KTI12, GP2, SAMD7, GPR4, RNF175, SPANXB1, MLPH, TREH, ZUP1, SLC38A4, RNGTT, C1QTNF6, NUDT10, SMIM26, OR56B4, FLVCR1, NRN1L, TEC, MRPS33, PON3, ANXA11, PIK3C2G, ALDH2, ZNF880,
RBSN, LGR6, TSPAN17, CLEC3B, FTL, RARB, TDRD5, CIITA, DBR1, SARS2, ETNK1, ZNF552, UBE2E3, SPRR3, DUSP28, PSMD8, CDC42EP2, EXOC2, BCAP31, EBF4, HHIPL2, THNSL2, EIF3F, LCA5, DDX59,
TPD52L3, HSPBAP1, GNAT1, IL25, KRT36, ZNF33A, PRDM2, CHI3L2, PPEF2, ZNF100, STRIP2, ZNF208, PPP2R2C, PSORS1C1, CAPN8, ATP6V0D1, SSTR4, NRAS, NSFL1C, HNRNPH2, MORF4L2, IL31, RCAN2, SP5, TAS2R16,
RNF7, PLD6, GPR142, ARHGEF7, ATP11A, E4F1, CUL9, OR4D2, RFX8, APOBEC3A_B, MAGEB18, TACSTD2, TBC1D7, SCRN3, CIRSR, MYL12A, CHCHD5, CENPW, TRPS1, GID8, PACRG, TTI1, RPRD1B, CCL8, COLEC12,
NEBL, OR2M7, TAFA1, PALLD, SLCO1B1, SPRR1A, SLC9D1, HTR3D, SPAM1, OR11H4, PDIK1L, GLRX3, DNAAF19, TGIF2LX, IFIT2, ANP32E, ACOX2, HINFP, PABPC5, ZNF213, GSTK1, NEK9, GSTT4, ERI1, ZNF426,
ELP4, PGAP1, SLC25A13, SAXO2, EFL1, SEC11C, ZNF816, DGKZ, SRGAP1, SCYGR2, TBR1, OR2C1, MB, ATAD2B, UBXN2A, DOK1, EIF3D, MEST, NAALADL2, ZNF70, DENND10, DDX52, ZNF350, PTGES3L-AARSD1, PTGES3L,
RUNDC1, INHBA, ATL1, NBPF26, NOTCH2NLC, MAP3K4-AS1, CYP19A1, AP2A2, BCLAF3, CAPSL, PRR32, RBM48, FDXACB1, TSPAN6, ISX, C1QTNF3, SIMC1, ATAD1, ZNF34, ZNF772, NXPE1, ZNF333, ADGRE3, COX7B2, SLC25A26,
SMTN, CENPH, ZMYND11, CD226, PHETA2, AK1, ZWINT, LCT, SLC7A7, CCR7, GPSM1, MAGOHB, USP43, ADCY8, PGAM4, CCDC146, LMO2, P2RX3, FAM222B, ERAL1, ART5, PLEKHH2, MROH6, PTPMT1, BAAT,
TNFSF18, MAMDC4, EIF5AL1, FAM236A, CREB5, OR5P2, NEK10, ACTG2, LRIT1, HAUS4, SYCE1L, MCOLN1, BBS1, NUTM2G, SPAG4, SMG7, TAGAP, CCL4, CEP170B, CT47A7, CT47B1, ENSA, FBXW9, PEX11B, FAHD2A,
NQO2, PRAMEF19, PRAMEF18, MTHFD2L, PPP3CC, OR1S2, ITGA2B, RGL3, LIMS3, ECT2L, ACOD1, LYPLA2, PDAP1, DEFB112, BUD31, TRMT44, MMACHC, PLIN1, GTSE1, TYW1B, CD3D, UBALD2, RPS27, NPR2, OCEL1,
KCNA2, RP1L1, OR11L1, THAP3, VPS8, STT3B, RD3, TSPAN5, S100P, DEFB4B, RPS29, GUCY1B1, OS9, MTX2, NLGN4X, TFDP3, EED, CFH, ATP6V0A4, CLRN1, TMEM106A, SPMIP1, ZNF69, BUB3, MRS2,
CTTNBP2, LCOR, CHD1L, TMEM207, SUCNR1, GSTO1, ATP5PF, ULBP1, RBM7, RPL28, KL, CCDC169-SOHLH2, GIMAP4, PDE4D, EYS, NREP, GAGE12B, EPHA4, UQCRC1, TPM3, ARMC1, KRTAP19-7, NAGK, TMEM236, TRDN,
AURKAIP1, SEPTIN3, MEP1A, OR11H1, OR11H12, CXCL8, OR4P4, CCNDBP1, DMRTC1B, OR4L1, ASF1A, SYTL5, CEP120, CARD6, KRTAP12-3, KCNAB3, EIF3B, KBTBD4, PDZD2, ZNF488, H2AC25, H2BC26, RPGRIP1, HES3, TRHR,
HERC6, ACSL4, FYCO1, CFAP43, MSX1, STAP1, PCDHGA11, PRH2, LRRTM3, ATP13A3, POLR3B, TRIM49, EFR3A, POLD4, OR52P1, ASNS, NRSN1, TET2, HRH4, TP63, DEFB106A, FAM209A, OR13C9, NUF2, KDM4F,
SPANXN1, ZNF682, GPR17, RPP21, NAA50, ATP6V1A, MAEA, DTX4, POMGNT1, ITM2A, DACH2, MINAR2, CD1D, IQSEC3, CST9, VEGFB, TRIM55, TCL1A, FCHO2, TCEAL6, PNPLA3, ARL6IP6, ZNF396, SCFD2, TAS2R9,
TMEM225, SUMO4, CHMP4B, CNBD2, THY1, ZKSCAN2, CCDC7, SPPL2C, MLXIPL, ATP10B, LHCGR, TEF, NFIA, TTLL8, HINT1, EFHC1, SPRR2D, XKR3, ZC2HC1A, SLCO3A1, CDKL4, LCE2A, IRF4, DEFB105B, RCAN1,
PDE6D, ZC3H12B, ZC4H2, FCRLB, NKX2-8, CETN1, TKTL2, ARHGEF12, TOMM40, MDFIC2, SPAG6, EMILIN1, PNMA8B, IL13RA1, COPS8, POLE4, GOLM2, SLC9A8, USP17L3, USP17L2, USP17L7, USP17L8, SEC61G, INTS15, CACNB2,
TMEM232, ABCB4, RIPPLY1, ZNF169, CNDP1, ABI3BP, CPNE8, GABRE, LEKR1, GARIN1B, LRIT3, TMA7B, PPP1R21, KANSL1, MMP24OS, ZMAT2, EGFL8, FN3KRP, GALNT12, CYP17A1, CEP162, PRR20E, QTRT2, PAX4, TCEAL2,
MTRFR, ALG6, MOB4, NUDT12, ZNG1C, STYK1, CFAP54, HOXB8, LRRC30, EIF3M, LIN28A, SCAP, TMEM161A, DNAJC11, LARP1B, NTS, LY9, CCDC191, GTF2H1, HPS5, IKZF3, RASL12, ACSL5, ATP2C2, HGFAC,
TGFBR1, NLRP3, FAM76A, ZNF287, MBNL2, PARP16, PKN1, ZSWIM9, AIRE, PDE3A, JAML, GARIN2, TLR4, LLGL1, MMEL1, KIF16B, NUSAP1, MUC7, PTPN7, SLC4A3, NLRC4, OR5AN1, CHMP5, CDH20, OR56A5,
TCAF1, ITGAX, UNC5B, KLHL10
